WAY-296510
Homo sapiens, Probes & Drugs

Targets (5):
- ALDH1A1 (aldehyde dehydrogenase 1 family member A1): biochemical pActivity 4.9
- AMPC: biochemical pActivity 4.55
- HTT (huntingtin): biochemical pActivity 7.45
- TGR: biochemical pActivity 4.3
- TSHR (thyroid stimulating hormone receptor): biochemical pActivity 4.4
